Organism: Homo sapiens
Source: Enrichr library Achilles fitness
Set type: genes whose shRNA knockdown changes the fitness of a cancer cell line more than in other lines
Resource: http://www.broadinstitute.org/achilles

Fitness increased (174):
SNRPA1, UGP2, SLC51B, EPHA5, IMPG2, SELE, GPR143, TRPM3, TAP2, TMX3, MYH7, S100A10, ZFP28, TXNDC5, KDM4A, SGIP1, SLC2A5, NUP54, ZNF860, TMEM209, CD8B, ZNF623, TGIF1, MDM2, POU4F3,
NTF3, SEC62, ZFP36L2, ENAM, GIT2, PCDHB4, PCDHA6, DDX5, ECI2, HSDL2, DHPS, DLG2, EBAG9, TRIR, CLSTN2, ZNF91, CYP2C9, RABL2B, ZNF79, PRKDC, CSF2RA, MOCS2, LAMP1, PQBP1, TNFSF15,
TAS2R50, MAD1L1, PCDHGB3, VRK3, NEDD8, CENPU, ELAC2, ZNF625-ZNF20, ZBTB25, OXCT1, ISL1, PLSCR4, ZC3H18, TRIM58, GTF3C4, DECR1, SFXN1, TFAP2A, MAPKAP1, EPM2A, COX4I1, PRKCQ, PPP4R1, SRRT, ZNF222,
NCBP2, RAB23, TRIM36, ADCYAP1R1, GLP2R, ACTB, PFAS, CHRNA4, RNF34, ECH1, PTGFR, ACO2, PRRG4, BCR, LRP11, ZNF714, ZNF560, ETV6, SET, ITGA6, DHX9, KRT13, APPBP2, TM9SF3, LILRA2,
EIF5AL1, SKA2, PTENP1, ADIPOR2, DDX41, SLC37A1, USO1, HNRNPA1P10, ZNF557, ARHGDIG, BLOC1S5-TXNDC5, ACLY, ACSL4, MED20, MATR3, DCLK3, ACSL6, RAP2C, OR5AU1, EPB41, TCEA1, DHX30, MMP28, C5, NR4A3,
LMNA, NUAK1, TPK1, UVRAG, DNASE2B, NFYB, SLC18B1, LZIC, SLC10A4, HTR2B, RAB17, ARHGAP1, PCDH15, OR2L13, PTGR2, ZNF600, HNRNPLL, ZNF20, CAMK4, UQCRC2, RNF146, ZMYM1, NRF1, ST6GALNAC6, KAT6A,
RAF1, ANGPT2, MEST, ACOT12, OR2G3, LPAR4, HNRNPA1, RFC1, OIP5, PRPF38B, ATF6, PTEN, CXCL1, RABL2A, ZFR, SRPRA, CALN1, ALDH1B1, ZKSCAN4, DGCR2, MS4A2, UBE3B, ACTC1, FOXK2

Fitness decreased (119):
- HLA-DMB (major histocompatibility complex, class II, DM beta)
- FCGR2B (Fc gamma receptor IIb)
- RUVBL1 (RuvB like AAA ATPase 1)
- MAP4K2 (mitogen-activated protein kinase kinase kinase kinase 2)
- ZNF195 (zinc finger protein 195)
- GAL (galanin and GMAP prepropeptide)
- PHF6 (PHD finger protein 6)
- SMPDL3A (sphingomyelin phosphodiesterase acid like 3A)
- PPP1R16A (protein phosphatase 1 regulatory subunit 16A)
- STAT5A (signal transducer and activator of transcription 5A)
- PLXNB2 (plexin B2)
- RALBP1 (ralA binding protein 1)
- CHRM4 (cholinergic receptor muscarinic 4)
- PARP6 (poly(ADP-ribose) polymerase family member 6)
- ERCC6 (ERCC excision repair 6, chromatin remodeling factor)
- KLF5 (KLF transcription factor 5)
- CHRNB2 (cholinergic receptor nicotinic beta 2 subunit)
- ADRM1 (ADRM1 26S proteasome ubiquitin receptor)
- OR13A1 (olfactory receptor family 13 subfamily A member 1)
- PCSK4 (proprotein convertase subtilisin/kexin type 4)
- COPA (coat protein complex I subunit alpha)
- TCEA3 (transcription elongation factor A3)
- PRMT6 (protein arginine methyltransferase 6)
- CLEC4F (C-type lectin domain family 4 member F)
- USP34 (ubiquitin specific peptidase 34)
- ESPL1 (extra spindle pole bodies like 1, separase)
- PLCB4 (phospholipase C beta 4)
- SRI (sorcin)
- PLXNB1 (plexin B1)
- TSHZ3 (teashirt zinc finger homeobox 3)
- S100A7A (S100 calcium binding protein A7A)
- CDKL4 (cyclin dependent kinase like 4)
- CDX4 (caudal type homeobox 4)
- IL36A (interleukin 36 alpha)
- MAPK9 (mitogen-activated protein kinase 9)
- CDCA8 (cell division cycle associated 8)
- PEBP4 (phosphatidylethanolamine binding protein 4)
- GPRC5C (G protein-coupled receptor class C group 5 member C)
- GLE1 (GLE1 RNA export mediator)
- DIO2 (iodothyronine deiodinase 2)
- TGM5 (transglutaminase 5)
- UNC5C (unc-5 netrin receptor C)
- CYP26B1 (cytochrome P450 family 26 subfamily B member 1)
- ANXA8 (annexin A8)
- DLL3 (delta like canonical Notch ligand 3)
- ADGRG5 (adhesion G protein-coupled receptor G5)
- GUCY1A2 (guanylate cyclase 1 soluble subunit alpha 2)
- PLAAT1 (phospholipase A and acyltransferase 1)
- DDB2 (damage specific DNA binding protein 2)
- GRIA4 (glutamate ionotropic receptor AMPA type subunit 4)
- LPAR1 (lysophosphatidic acid receptor 1)
- MFN1 (mitofusin 1)
- GCM1 (GCM transcription factor 1)
- GIMAP5 (GTPase, IMAP family member 5)
- GTF2A2 (general transcription factor IIA subunit 2)
- TNK2 (tyrosine kinase non receptor 2)
- EBF1 (EBF transcription factor 1)
- CABP4 (calcium binding protein 4)
- DCHS1 (dachsous cadherin-related 1)
- FLNB (filamin B)
- GVINP1 (GTPase, very large interferon inducible pseudogene 1)
- STYX (serine/threonine/tyrosine interacting protein)
- CRK (CRK proto-oncogene, adaptor protein)
- FBXW4P1 (F-box and WD repeat domain containing 4 pseudogene 1)
- SLC25A12 (solute carrier family 25 member 12)
- ARHGAP39 (Rho GTPase activating protein 39)
- KIR3DX1 (killer cell immunoglobulin like receptor, three Ig domains X1 (pseudogene))
- LILRP2 (leukocyte immunoglobulin-like receptor pseudogene 2)
- TEAD1 (TEA domain transcription factor 1)
- ADAMTS13 (ADAM metallopeptidase with thrombospondin type 1 motif 13)
- SLC23A1 (solute carrier family 23 member 1)
- KCNG4 (potassium voltage-gated channel modifier subfamily G member 4)
- MDM4 (MDM4 regulator of p53)
- TWNK (twinkle mtDNA helicase)
- GIMAP1-GIMAP5 (GIMAP1-GIMAP5 readthrough)
- G2E3 (G2/M-phase specific E3 ubiquitin protein ligase)
- GH1 (growth hormone 1)
- MAP3K7CL (MAP3K7 C-terminal like)
- CALML5 (calmodulin like 5)
- OR1S1 (olfactory receptor family 1 subfamily S member 1)
- PHOX2A (paired like homeobox 2A)
- HIVEP1 (HIVEP zinc finger 1)
- ST13P4 (ST13, Hsp70 interacting protein pseudogene 4)
- UGT1A5 (UDP glucuronosyltransferase family 1 member A5)
- BCL2L1 (BCL2 like 1)
- CARS1 (cysteinyl-tRNA synthetase 1)
- ZNF439 (zinc finger protein 439)
- PLAG1 (PLAG1 zinc finger)
- AK8 (adenylate kinase 8)
- UMODL1 (uromodulin like 1)
- JADE1 (jade family PHD finger 1)
- TRIM51 (tripartite motif-containing 51)
- BOK (BCL2 family apoptosis regulator BOK)
- SREBF2 (sterol regulatory element binding transcription factor 2)
- MAP3K13 (mitogen-activated protein kinase kinase kinase 13)
- ATP6V1E2 (ATPase H+ transporting V1 subunit E2)
- CSF1 (colony stimulating factor 1)
- AEBP1 (AE binding protein 1)
- IFI30 (IFI30 lysosomal thiol reductase)
- ITGA7 (integrin subunit alpha 7)
- PRDM5 (PR/SET domain 5)
- INPP4B (inositol polyphosphate-4-phosphatase type II B)
- CTU1 (cytosolic thiouridylase subunit 1)
- SLC16A14 (solute carrier family 16 member 14)
- SCAF11 (SR-related CTD associated factor 11)
- GABRR3 (gamma-aminobutyric acid type A receptor subunit rho3)
- RYR2 (ryanodine receptor 2)
- NAA10 (N-alpha-acetyltransferase 10, NatA catalytic subunit)
- GHSR (growth hormone secretagogue receptor)
- TSC1 (TSC complex subunit 1)
- IFT54 (intraflagellar transport 54)
- PCDHGA5 (protocadherin gamma subfamily A, 5)
- NR0B2 (nuclear receptor subfamily 0 group B member 2)
- TNP1 (transition protein 1)
- GRINA (glutamate ionotropic receptor NMDA type subunit associated protein 1)
- NECTIN4 (nectin cell adhesion molecule 4)
- DPP7 (dipeptidyl peptidase 7)
- CD79A (CD79a molecule)
- CTSC (cathepsin C)

Gene list: OELE-ovary
